Organism: Homo sapiens
Source: TransmiR v3, ChIP-seq

Level 1: binding at a predicted promoter (9):
hsa-mir-12136 hsa-mir-1302-3 hsa-mir-4748 hsa-mir-4793 hsa-mir-548ac hsa-mir-5708 hsa-mir-638 hsa-mir-6793 hsa-mir-7-3

Transcription factor: ZNF576 (zinc finger protein 576)
